spondylocostal dysostosis 5
Caenorhabditis elegans, Alliance of Genome Resources disease annotations

A spondylocostal dysostosis that has material basis in heterozygous, homozygous, or compound heterozygous mutation in the TBX6 gene on chromosome 16p11.2.

Identifier: DOID:0112363
Synonyms: congenital scoliosis with or without rib anomalies; SCDO5; spondylothoracic dysostosis; TACS; TBX6-associated congenital scoliosis; TBX6-RELATED CONDITION
Parent terms: is a spondylocostal dysostosis; is a autosomal genetic disease
Evidence codes: IEA electronic annotation

Associated genes (2):
- sea-1 (T-box transcription factor 18): implicated via orthology, IEA based on TBX6 (Hsa), Tbx6 (Mmu)
- tbx-43 (T-box domain-containing protein): implicated via orthology, IEA based on TBX6 (Hsa), Tbx6 (Mmu)
